Disease: neuronal ceroid lipofuscinosis 6B
Species: Homo sapiens
Database: Alliance of Genome Resources disease annotations
Description: A neuronal ceroid lipofuscinosis that is characterized by adult-onset of progressive myoclonus epilepsy, ataxia, loss of motor function, dysarthria, progressive dementia, and progressive cerebral and cerebellar atrophy on brain imaging and has material basis in homozygous or compound heterozygous mutation in the CLN6 gene on chromosome 15q23.
Identifier: DOID:0110730
Synonyms: CEROID LIPOFUSCINOSIS, NEURONAL, 6B (KUFS TYPE); CLN4A; CLN6B; neuronal ceroid lipofuscinosis 4A; neuronal ceroid lipofuscinosis 4A (Kufs type), autosomal recessive; neuronal ceroid lipofuscinosis 4A, autosomal recessive
Parent terms: is a autosomal recessive disease; is a neuronal ceroid lipofuscinosis
Evidence codes: IAGP association of genotype and phenotype

Associated genes (1):
- CLN6 (CLN6 transmembrane ER protein): implicated, IAGP
